Organism: Drosophila melanogaster
Source: Alliance of Genome Resources curated wild-type expression

Genes expressed here (1):
- Tk (Tachykinin): (adult stage, immunohistochemistry) PMID:24439378; (adult stage, in situ reporter) PMID:24439378; 1 more

Structure: adult protocerebral LPP1 Tachykinin neuron
Adult neuron that expresses Tachykinin (FBgn0037976) and whose cell body is located in the posterior protocerebrum. One cluster of around 12 cell bodies is found per hemisphere (Winther et al., 2003).
Identifier: FBbt:00110044
Synonyms: adult LPP1 neuron
Parent terms: is a supraesophageal ganglion neuron; is a neurosecretory cell of adult brain; is a adult Tachykinin neuron of the central nervous system; part of adult brain
